Organism: Homo sapiens
Source: Enrichr library Jensen DISEASES
Set type: genes associated with a disease
Resource: http://diseases.jensenlab.org/

Genes (19):
SHC1, DOK6, YPEL1, RBP3, ZNF22, GDNF, OSMR, HNRNPA3, ZNF33B, ZNF25, GFRA1, ITGB1, CALCA, MEN1, EDNRB, CDC73, ZNF33A, RPIA, PTCH1

Gene list: Multiple endocrine neoplasia type 2A
